Disease: neurodevelopmental disorder with microcephaly, ataxia, and seizures
Species: Homo sapiens
Database: Rat Genome Database disease ontology annotations
Description: An autosomal recessive intellectual developmental disorder characterized by global developmental delay and early-onset seizures that has material basis in homozygous or compound heterozygous mutation in the SARS1 gene on chromosome 1p13.
Identifier: DOID:0070754
Synonyms: NEDMAS; SARS1-related condition; SARS1-related disorders
Parent terms: is a autosomal recessive intellectual developmental disorder; is a microcephaly
Evidence codes: IAGP association of genotype and phenotype

Genes annotated directly (1):
- SARS1 (seryl-tRNA synthetase 1): IAGP from ClinVar; IAGP from OMIM; IAGP from ClinVar PMID:25741868; 1 more
